Kinase: MAP3K3 (mitogen-activated protein kinase kinase kinase 3)
Species: Homo sapiens
Database: KEA3, prePPI library
Content: binding partners predicted by PrePPI

Interacting proteins (798):
AAK1, ABL1, ABL2, ACTG1, ACTN4, ACVR1, ACVR1B, ACVR1C, ACVR2A, ACVR2B, ACVRL1, ADRB2, AIFM1, AKAP8L, AKT1, AKT2, AKT3, AKTIP, ALK, AMHR2, APC, APP, AR, ARAF, ARHGAP27,
ARRB1, ARRB2, ASAP1, ATM, ATP5F1A, ATXN3, AURKA, AURKC, AXIN1, AXL, BAG2, BAG5, BAG6, BCL10, BCL3, BIRC2, BIRC7, BLK, BMPR1A, BMPR1B, BMPR2, BMX, BRAF, BRCA1, BRSK2,
BTK, BTRC, BUB1, BUB1B, C1QBP, CAD, CAMK1, CAMK1D, CAMK1G, CAMK2A, CAMK2B, CAMK2D, CAMK2G, CAMK4, CAMKK1, CAMKK2, CAMKV, CANT1, CAPZA1, CAPZB, CARD11, CARD8, CASK, CASP1, CASP10,
CASP8, CC2D1A, CCAR2, CCM2, CCNA2, CCNB1, CCND1, CCND3, CCT2, CCT3, CCT4, CCT5, CCT6A, CCT7, CCT8, CD44, CD74, CD8A, CDC37, CDC42BPA, CDC42BPB, CDC42BPG, CDK1, CDK10, CDK11A,
CDK11B, CDK12, CDK13, CDK14, CDK15, CDK16, CDK17, CDK18, CDK2, CDK20, CDK5, CDK5R1, CDK9, CDKL1, CDKL2, CDKL3, CDKL5, CFL2, CFLAR, CHEK1, CHUK, CILK1, CIT, CLK1, CLK2,
CLK3, CLK4, CLTC, CNKSR3, CNOT9, COPS5, CORO1C, CPVL, CRK, CRKL, CSF1, CSF1R, CSK, CSNK1A1, CSNK1A1L, CSNK1D, CSNK1E, CSNK1G1, CSNK1G2, CSNK1G3, CSNK2A1, CSNK2A2, CSNK2A3, CTDP1, CTNNB1,
CXXC5, DAG1, DAPK1, DAPK2, DAPK3, DBN1, DCLK1, DCLK2, DCLK3, DDB1, DDR1, DDR2, DENND5A, DGKZ, DIPK1A, DLG1, DMPK, DNAJA1, DNAJA3, DNAJB1, DNAJB4, DNAJC7, DSTYK, DYRK1A, DYRK1B,
DYRK2, DYRK4, ECT2, EEF1A2, EEF1D, EGFR, EIF2AK1, EIF2AK2, EIF2AK3, ENG, EP300, EPHA1, EPHA10, EPHA2, EPHA3, EPHA4, EPHA5, EPHA6, EPHA7, EPHA8, EPHB1, EPHB4, EPHB6, EPPK1, ERBB2,
ERBB3, ERBB4, ERN1, ERN2, ESR1, FADD, FARP2, FASLG, FASN, FER, FES, FGFR1, FGFR2, FGFR3, FGFR4, FGR, FKBP1A, FLNA, FLT1, FLT3, FLT4, FN1, FOXO1, FRK, FRMD8,
FRS2, FUS, FYN, GAB1, GAB2, GAK, GAPDH, GARRE1, GIN1, GIT2, GJA1, GLRX3, GNAI2, GNAI3, GNB1, GNB2, GNB4, GOLGA4, GRB10, GRB2, GRK1, GRK2, GRK3, GRK4, GRK5,
GRK6, GRK7, GSK3B, GTF2I, GUCY2D, H4C16, HAX1, HBEGF, HCK, HCLS1, HERPUD1, HGS, HIPK1, HIPK2, HIPK3, HIPK4, HNRNPH1, HRAS, HSP90AA1, HSP90AB1, HSPA1L, HSPA2, HSPA4, HSPA5, HSPA6,
HSPA8, HSPA9, IARS1, IGF1R, IKBKB, IKBKE, IKBKG, IL6R, IL6ST, ILK, INPP5D, INPPL1, INSR, INSRR, IP6K3, IQGAP1, IQGAP2, IRAK1, IRAK2, IRAK3, IRAK4, IRS2, ITK, ITSN1, JAK1,
JAK2, JAK3, JUN, KALRN, KDR, KIFC3, KIT, KSR1, LATS1, LATS2, LCK, LGALS1, LGALS7, LGALS9, LIMA1, LIMK1, LIMK2, LITAF, LMTK1, LMTK2, LMTK3, LRRK1, LRRK2, LTBR, LY96,
LYN, MADD, MAK, MALT1, MAP2K1, MAP2K2, MAP2K3, MAP2K4, MAP2K5, MAP2K6, MAP2K7, MAP3K1, MAP3K10, MAP3K11, MAP3K12, MAP3K13, MAP3K14, MAP3K19, MAP3K2, MAP3K20, MAP3K21, MAP3K3, MAP3K4, MAP3K5, MAP3K6,
MAP3K7, MAP3K8, MAP3K9, MAP4K1, MAP4K2, MAP4K3, MAP4K4, MAP4K5, MAPK1, MAPK10, MAPK11, MAPK12, MAPK13, MAPK14, MAPK15, MAPK3, MAPK4, MAPK6, MAPK7, MAPK8, MAPK8IP3, MAPK9, MAPKAPK2, MAPKAPK3, MAPKAPK5,
MARK1, MARK2, MARK3, MARK4, MARS1, MAST1, MAST2, MAST3, MAST4, MASTL, MATK, MATR3, MAVS, MBP, MCC, MELK, MERTK, MEX3B, MIB2, MIDN, MIER1, MINK1, MKNK1, MKNK2, MLKL,
MOK, MOS, MPRIP, MRE11, MSN, MTOR, MUL1, MUSK, MYD88, MYH10, MYH9, MYL12A, MYL6, MYLIP, MYLK, MYLK2, MYLK3, MYO1A, MYO1B, MYO1C, MYO1D, MYO3A, MYO6, NBN, NBR1,
NCOR1, NDFIP2, NEDD4, NEDD4L, NEK1, NEK10, NEK11, NEK2, NEK3, NEK4, NEK5, NEK6, NEK7, NEK8, NEK9, NF2, NFKBIA, NFKBIB, NFKBID, NIM1K, NKIRAS2, NLK, NLRP12, NOD1, NOTCH1,
NOTCH2, NPR1, NRAP, NRBP1, NRBP2, NRK, NTRK2, NTRK3, NUAK1, NUAK2, NUB1, NUDC, OXSR1, PAK1, PAK2, PAK3, PAK4, PAK5, PAK6, PARD6B, PDGFRA, PDGFRB, PDIK1L, PDPK1, PDPK2P,
PDRG1, PEAK1, PELI1, PFDN1, PFDN2, PFDN4, PFDN5, PFDN6, PFKL, PHGDH, PHKG1, PHKG2, PIH1D1, PIK3R4, PIM1, PIM2, PIM3, PINK1, PKM, PKMYT1, PKN1, PKN2, PKN3, PLEKHG5, PLK1,
PLK2, PLK3, PLK4, PLOD1, PNCK, POMK, PPM1A, PPP1CA, PPP1CC, PPP1R12A, PPP1R2, PPP2CA, PPP2R1A, PPP2R1B, PPP2R5A, PPP2R5D, PPP5C, PRAG1, PRKAA1, PRKAA2, PRKAB1, PRKAB2, PRKACA, PRKACB, PRKACG,
PRKAR1A, PRKAR1B, PRKAR2A, PRKAR2B, PRKCA, PRKCB, PRKCD, PRKCE, PRKCG, PRKCH, PRKCI, PRKCQ, PRKCZ, PRKD1, PRKD2, PRKD3, PRKDC, PRKG1, PRKG2, PRKX, PRKY, PRP4K, PSKH1, PSKH2, PSMD10,
PSME3, PTK2, PTK2B, PTK6, PTPN11, PXK, PYGM, RAC1, RAD23B, RAF1, RAI14, RAPGEF2, RARA, RB1CC1, RBCK1, RCAN1, RELA, RET, RGL2, RHOA, RHOC, RIOK1, RIOK3, RIPK1, RIPK2,
RIPK3, RNF126, RNF31, ROCK1, ROCK2, ROR1, ROR2, ROS1, RPAP3, RPL23, RPS16, RPS27, RPS27A, RPS27L, RPS6KA1, RPS6KA2, RPS6KA3, RPS6KA4, RPS6KA5, RPS6KA6, RPS6KB1, RPS6KB2, RPS6KC1, RPS6KL1, RSF1,
RSKR, RUVBL1, RUVBL2, RYK, S100A12, S100A7, S100A8, SBK1, SBK2, SCIN, SCO2, SCRIB, SCYL1, SCYL2, SCYL3, SEC16A, SFN, SGK1, SGK3, SH2B2, SH2D3A, SH2D3C, SHC1, SHISA5, SIK1,
SIK2, SIK3, SLC25A5, SLC25A6, SLC44A2, SLK, SMAD3, SMAD4, SMARCC2, SMURF1, SNCA, SNRK, SNX17, SOCS1, SOCS3, SORBS3, SOX2, SPAG9, SPTAN1, SPTBN1, SQSTM1, SRC, SRPK1, SRPK2, ST13,
ST13P4, STAT1, STAT3, STAT5A, STAT5B, STK11, STK17B, STK24, STK25, STK26, STK3, STK31, STK32A, STK32B, STK32C, STK33, STK35, STK36, STK38, STK38L, STK39, STK4, STK40, STKLD1, STRADA,
STRADB, STUB1, STYK1, SUGT1, SUMO2, SYK, TAB2, TAF1, TAOK1, TAOK2, TAOK3, TBCK, TBK1, TCP1, TEC, TEK, TERF2, TESK1, TESK2, TEX14, TFG, TGFB1, TGFBR1, TGFBR2, TGM2,
TIE1, TIMM50, TLK1, TLK2, TLR2, TLR4, TMOD3, TMUB2, TNFRSF1A, TNFSF10, TNIK, TNIP2, TNK1, TNK2, TOM1L1, TRADD, TRAF1, TRAF2, TRAF3IP2, TRAF5, TRAF6, TRAF7, TRIB1, TRIB2, TRIB3,
TRIM13, TRIM28, TRIM38, TRIO, TRPM7, TSC2, TSSK1B, TSSK2, TSSK3, TSSK4, TSSK6, TTBK1, TTBK2, TTK, TUBA1A, TUBB, TUBB2B, TUBB3, TUBB4A, TUBB6, TXK, TYK2, UACA, UBA52, UBB,
UBC, UBD, UBE2N, UBE2V1, UBL4A, UBR2, UBTD1, UBXN2A, UHMK1, ULK1, ULK2, ULK3, ULK4, URI1, UXT, VAPA, VAV1, VBP1, VCP, VCPIP1, VEGFB, VEGFC, VIM, VRK1, VRK2,
VRK3, VWF, WNK1, WNK2, WNK3, WNK4, WWC1, XIAP, XPO1, XPOT, YES1, YWHAB, YWHAE, YWHAG, YWHAH, YWHAQ, YWHAZ, ZAP70, ZBTB16, ZDHHC13, ZDHHC17, ZEB2, ZFAND2B
